oxyphilic adenoma
Xenopus laevis, Alliance of Genome Resources disease annotations

A usually benign glandular tumor composed of oxyphil cells, large cells with small irregular nuclei and dense acidophilic granules due to the presence of abundant MITOCHONDRIA. Oxyphil cells, also known as oncocytes, are found in oncocytomas of the kidney, salivary glands, and endocrine glands. In the thyroid gland, oxyphil cells are known as Hurthle cells and Askanazy cells.

Identifier: DOID:5389
Synonyms: follicular adenoma, oxyphilic cell; Huerthle cell tumor; Hurthle Cell Tumor; oncocytoma
Parent terms: is a endocrine organ benign neoplasm; is a adenoma
Evidence codes: IEA electronic annotation

Associated genes (2):
- kit.L (KIT proto-oncogene receptor tyrosine kinase L homeolog): marker via orthology, IEA based on KIT (Hsa)
- kit.S (KIT proto-oncogene receptor tyrosine kinase S homeolog): marker via orthology, IEA based on KIT (Hsa)
